Organism: Mus musculus
Source: Gene Ontology annotations
Aspect: biological process
Evidence codes: IEA electronic annotation; IMP mutant phenotype; ISO sequence orthology; NAS non-traceable author statement

Genes annotated directly (4):
- Pik3r1 (phosphoinositide-3-kinase regulatory subunit 1): involved in, IEA; ISO
- Arf6 (ARF GTPase 6): involved in, NAS PMID:16751103
- Appl1 (adaptor protein, phosphotyrosine interaction, PH domain and leucine zipper containing 1): involved in, IMP PMID:27219021; IEA
- Appl2 (adaptor protein, phosphotyrosine interaction, PH domain and leucine zipper containing 2): involved in, IMP PMID:27219021; IEA

Genes annotated directly: acts upstream of or within, ISO (4):
Cav1, Myd88, Znrf1, Tlr4

Further genes annotated to more specific terms (25):
Acod1, Bpifb1, Cd14, Cd36, Dab2ip, F2rl1, Hmgb1, Ifi35, Lbp, Ltf, Lyn, Mfhas1, Ninj1, Nr1d1, Nr1h3, Peli1, Ptpn22, Rab7b, Sqstm1, Tax1bp1, Ticam2, Tirap, Trem2, Trim32, Wdfy1

GO term: regulation of toll-like receptor 4 signaling pathway
Any process that modulates the frequency, rate, or extent of toll-like receptor 4 signaling pathway.
Identifier: GO:0034143
Synonyms: regulation of TLR4 signaling pathway; regulation of toll-like receptor 4 signalling pathway
Parent terms: is a regulation of pattern recognition receptor signaling pathway
Regulates: regulates toll-like receptor 4 signaling pathway
Child terms with annotated genes: negative regulation of toll-like receptor 4 signaling pathway (12); positive regulation of toll-like receptor 4 signaling pathway (16)
